Organism: Mus musculus
Source: miEAA, miRWalk GO mature

microRNAs (5):
- mmu-miR-24-3p
- mmu-miR-34b-5p
- mmu-miR-541-5p
- mmu-miR-7b-5p
- mmu-miR-9-5p

microRNA set: GO0042760 very long chain fatty acid catabolic process
